Organism: Rattus norvegicus
Source: miEAA, GO Annotations indirect mature

microRNAs (5):
rno-let-7a-5p, rno-miR-1-3p, rno-miR-181d-3p, rno-miR-34a-5p, rno-miR-9a-3p

microRNA set: calcium channel regulator activity (GO:0005246)
